Organism: Homo sapiens
Source: Enrichr library Achilles fitness
Set type: genes whose shRNA knockdown changes the fitness of a cancer cell line more than in other lines
Resource: http://www.broadinstitute.org/achilles

Fitness increased (104):
- ACADL (acyl-CoA dehydrogenase long chain)
- ADGRD2 (adhesion G protein-coupled receptor D2)
- ADORA1 (adenosine A1 receptor)
- ARCN1 (archain 1 coat protein complex I subunit delta)
- ARNT (aryl hydrocarbon receptor nuclear translocator)
- BCR (BCR activator of RhoGEF and GTPase)
- CASP8AP2 (caspase 8 associated protein 2)
- CCNK (cyclin K)
- CCNL1 (cyclin L1)
- CCR7 (C-C motif chemokine receptor 7)
- CCT5 (chaperonin containing TCP1 subunit 5)
- CDH20 (cadherin 20)
- CELA2B (chymotrypsin like elastase 2B)
- CLCA1 (chloride channel accessory 1)
- CLSTN2 (calsyntenin 2)
- CNNM4 (cyclin and CBS domain divalent metal cation transport mediator 4)
- COQ3 (coenzyme Q3, methyltransferase)
- CPLANE2 (ciliogenesis and planar polarity effector complex subunit 2)
- CSE1L (chromosome segregation 1 like)
- CTDSP1 (CTD small phosphatase 1)
- CX3CL1 (C-X3-C motif chemokine ligand 1)
- CYP2C9 (cytochrome P450 family 2 subfamily C member 9)
- DDX50 (DExD-box helicase 50)
- DNASE1L2 (deoxyribonuclease 1 like 2)
- EEF2 (eukaryotic translation elongation factor 2)
- ELAC2 (elaC ribonuclease Z 2)
- FBXW7 (F-box and WD repeat domain containing 7)
- FGD5 (FYVE, RhoGEF and PH domain containing 5)
- FGFR1 (fibroblast growth factor receptor 1)
- FLNB (filamin B)
- GALNS (galactosamine (N-acetyl)-6-sulfatase)
- GALNTL5 (polypeptide N-acetylgalactosaminyltransferase like 5)
- GPR19 (G protein-coupled receptor 19)
- GPX1 (glutathione peroxidase 1)
- GRK7 (G protein-coupled receptor kinase 7)
- GRM8 (glutamate metabotropic receptor 8)
- GTF2IRD2 (GTF2I repeat domain containing 2)
- GTF2IRD2B (GTF2I repeat domain containing 2B)
- GTF2IRD2P1 (GTF2I repeat domain containing 2 pseudogene 1)
- GTPBP3 (GTP binding protein 3, mitochondrial)
- HNF4G (hepatocyte nuclear factor 4 gamma)
- HNRNPK (heterogeneous nuclear ribonucleoprotein K)
- HOXA10 (homeobox A10)
- HSD17B12 (hydroxysteroid 17-beta dehydrogenase 12)
- HSPA1B (heat shock protein family A (Hsp70) member 1B)
- IGF2R (insulin like growth factor 2 receptor)
- IL1B (interleukin 1 beta)
- IL1R1 (interleukin 1 receptor type 1)
- IL3RA (interleukin 3 receptor subunit alpha)
- IL9R (interleukin 9 receptor)
- ITGA2B (integrin subunit alpha 2b)
- ITGA4 (integrin subunit alpha 4)
- ITGB4 (integrin subunit beta 4)
- KLK1 (kallikrein 1)
- KLRB1 (killer cell lectin like receptor B1)
- LBX1 (ladybird homeobox 1)
- LEO1 (LEO1 component of Paf1/RNA polymerase II complex)
- LHX5 (LIM homeobox 5)
- LPAR4 (lysophosphatidic acid receptor 4)
- MAD2L1 (mitotic arrest deficient 2 like 1)
- MICU1 (mitochondrial calcium uptake 1)
- MLC1 (modulator of VRAC current 1)
- NDUFA10 (NADH:ubiquinone oxidoreductase subunit A10)
- NES (nestin)
- NLGN1 (neuroligin 1)
- NUP214 (nucleoporin 214)
- OLIG3 (oligodendrocyte transcription factor 3)
- OXSM (3-oxoacyl-ACP synthase, mitochondrial)
- PDE1A (phosphodiesterase 1A)
- PDGFRA (platelet derived growth factor receptor alpha)
- PEX1 (peroxisomal biogenesis factor 1)
- PI4KAP1 (phosphatidylinositol 4-kinase alpha pseudogene 1)
- PIK3CD (phosphatidylinositol-4,5-bisphosphate 3-kinase catalytic subunit delta)
- PITRM1 (pitrilysin metallopeptidase 1)
- PLCD3 (phospholipase C delta 3)
- POLG2 (DNA polymerase gamma 2, accessory subunit)
- PRDX1 (peroxiredoxin 1)
- PRPF18 (pre-mRNA processing factor 18)
- PRPF6 (pre-mRNA processing factor 6)
- PRSS12 (serine protease 12)
- PSKH1 (protein serine kinase H1)
- PSMA7 (proteasome 20S subunit alpha 7)
- PTGER1 (prostaglandin E receptor 1)
- RAB22A (RAB22A, member RAS oncogene family)
- RBM39 (RNA binding motif protein 39)
- RNASEH2A (ribonuclease H2 subunit A)
- RPAP1 (RNA polymerase II associated protein 1)
- RPP25 (ribonuclease P/MRP subunit p25)
- SEMA5A (semaphorin 5A)
- SGCB (sarcoglycan beta)
- SLC25A27 (solute carrier family 25 member 27)
- SLITRK5 (SLIT and NTRK like family member 5)
- SOX18 (SRY-box transcription factor 18)
- STRN4 (striatin 4)
- TAF1A (TATA-box binding protein associated factor, RNA polymerase I subunit A)
- TNK2 (tyrosine kinase non receptor 2)
- TRPM6 (transient receptor potential cation channel subfamily M member 6)
- TTLL4 (tubulin tyrosine ligase like 4)
- TUBG1 (tubulin gamma 1)
- ZBTB40 (zinc finger and BTB domain containing 40)
- ZEB2 (zinc finger E-box binding homeobox 2)
- ZFR (zinc finger RNA binding protein)
- ZNF174 (zinc finger protein 174)
- ZRANB2 (zinc finger RANBP2-type containing 2)

Fitness decreased (65):
- AMY2B (amylase alpha 2B)
- AOC2 (amine oxidase copper containing 2)
- ATN1 (atrophin 1)
- ATP6V1G2 (ATPase H+ transporting V1 subunit G2)
- B3GAT2 (beta-1,3-glucuronyltransferase 2)
- BCL2L1 (BCL2 like 1)
- BRSK1 (BR serine/threonine kinase 1)
- BRSK2 (BR serine/threonine kinase 2)
- CELF2 (CUGBP Elav-like family member 2)
- CWC22 (CWC22 spliceosome associated protein)
- CYB561 (cytochrome b561)
- DNAJA3 (DnaJ heat shock protein family (Hsp40) member A3)
- ELP3 (elongator acetyltransferase complex subunit 3)
- GDF2 (growth differentiation factor 2)
- GGH (gamma-glutamyl hydrolase)
- GRIN2A (glutamate ionotropic receptor NMDA type subunit 2A)
- GZMH (granzyme H)
- HSDL2 (hydroxysteroid dehydrogenase like 2)
- IDH2 (isocitrate dehydrogenase (NADP(+)) 2)
- INSM2 (INSM transcriptional repressor 2)
- ISCU (iron-sulfur cluster assembly enzyme)
- ITGAV (integrin subunit alpha V)
- KIF16B (kinesin family member 16B)
- LSM1 (LSM1 homolog, mRNA degradation associated)
- LTBP4 (latent transforming growth factor beta binding protein 4)
- MARCO (macrophage receptor with collagenous structure)
- METTL2A (methyltransferase 2A, tRNA N3-cytidine)
- METTL2B (methyltransferase 2B, tRNA N3-cytidine)
- NAALAD2 (N-acetylated alpha-linked acidic dipeptidase 2)
- NDST3 (N-deacetylase and N-sulfotransferase 3)
- NDUFB3 (NADH:ubiquinone oxidoreductase subunit B3)
- NPY4R (neuropeptide Y receptor Y4)
- NR1H3 (nuclear receptor subfamily 1 group H member 3)
- NUCB1 (nucleobindin 1)
- NUMBL (NUMB like endocytic adaptor protein)
- PDE6B (phosphodiesterase 6B)
- PLA2G7 (phospholipase A2 group VII)
- PPP2R2D (protein phosphatase 2 regulatory subunit Bdelta)
- PRSS33 (serine protease 33)
- PRSS35 (serine protease 35)
- PSMC2 (proteasome 26S subunit, ATPase 2)
- RAB31 (RAB31, member RAS oncogene family)
- RNASE4 (ribonuclease A family member 4)
- RNF34 (ring finger protein 34)
- S100A7A (S100 calcium binding protein A7A)
- SCAP (SREBF chaperone)
- SCD (stearoyl-CoA desaturase)
- SCN2A (sodium voltage-gated channel alpha subunit 2)
- SEM1 (SEM1 26S proteasome subunit)
- SLA2 (Src like adaptor 2)
- SLC16A7 (solute carrier family 16 member 7)
- SLC25A12 (solute carrier family 25 member 12)
- SLC39A10 (solute carrier family 39 member 10)
- SPOCK3 (SPARC (osteonectin), cwcv and kazal like domains proteoglycan 3)
- STAT5A (signal transducer and activator of transcription 5A)
- TAS2R42 (taste 2 receptor member 42)
- TEAD1 (TEA domain transcription factor 1)
- TFRC (transferrin receptor)
- THRB (thyroid hormone receptor beta)
- TLE1 (TLE family member 1, transcriptional corepressor)
- UBE2D3 (ubiquitin conjugating enzyme E2 D3)
- URI1 (URI1 prefoldin like chaperone)
- UVRAG (UV radiation resistance associated)
- ZNF521 (zinc finger protein 521)
- ZNF79 (zinc finger protein 79)

Gene set: SLR20-kidney
